# mRNA transport

Organism: Rattus norvegicus
Source: Gene Ontology annotations
Aspect: biological process
Evidence codes: IBA biological aspect of ancestor; IDA direct assay; IEA electronic annotation; IMP mutant phenotype; ISO sequence orthology; ISS sequence or structural similarity

The directed movement of mRNA, messenger ribonucleic acid, into, out of or within a cell, or between cells, by means of some agent such as a transporter or pore.

Genes annotated directly (15):
- Arc (activity-regulated cytoskeleton-associated protein): involved in, IDA PMID:29328916
- Borcs5 (BLOC-1 related complex subunit 5): acts upstream of or within, ISO
- Cpeb1 (cytoplasmic polyadenylation element binding protein 1): involved in, IMP PMID:12629046
- Fmr1 (fragile X messenger ribonucleoprotein 1): involved in, ISS; IBA; ISO
- Hnrnpa3 (heterogeneous nuclear ribonucleoprotein A3): involved in, IMP PMID:11886857
- Htt (huntingtin): involved in, IMP PMID:22355657
- Kif5c (kinesin family member 5C): involved in, ISS; IEA; ISO
- LOC100911361 (heterogeneous nuclear ribonucleoprotein A3-like): involved in, IMP PMID:11886857
- LOC120096281 (heterogeneous nuclear ribonucleoprotein A3-like): involved in, IMP PMID:11886857
- Mapt (microtubule-associated protein tau): involved in, IMP PMID:25847153
- Peg10 (paternally expressed 10): involved in, ISO
- Qki (QKI, KH domain containing RNA binding): involved in, ISO
- Slbp (stem-loop histone mRNA binding protein): involved in, IBA; IEA; ISO
- Zfp36 (zinc finger protein 36): involved in, ISS; ISO
- Zfp36l1 (zinc finger protein 36, C3H type-like 1): involved in, ISS; ISO

Genes annotated directly: involved in, IBA (5):
- ENSRNOG00000069815
- Fxr1 (FMR1 autosomal homolog 1)
- Fxr2 (FMR1 autosomal homolog 2)
- Hnrnpa2b1 (heterogeneous nuclear ribonucleoprotein A2/B1)
- Slbpl (stem-loop binding protein like)

Genes annotated directly: involved in, IEA (6):
- Nxf3 (nuclear RNA export factor 3)
- Nutf2l1 (nuclear transport factor 2 like 1)
- Nxf7 (nuclear RNA export factor 7)
- Nxf1 (nuclear RNA export factor 1)
- Nxt1 (nuclear transport factor 2-like export factor 1)
- Nxf2 (nuclear RNA export factor 2)

Further genes annotated to more specific terms (52):
Ran, Mcm3ap, Eif4a3, Rbm15b, Ncbp1, Nup93, Srsf3, Thoc2l, Nup155, Iws1, Zc3h11a, LOC134485936, Poldip3, Rasl2-9, Thoc5, Nup160, Ddx39b, Rbm8a, Nup88, Nup214, Chtop, Ncbp2, Gle1l1, Tpr, Nup85,
Ddx25, Ythdc1, Eny2, Alyref, Eif4e, Thoc1, Nxt2, Pabpn1, Thoc3, Da2-19, Chtopl1, Thoc7, Pcid2, Sarnp, Zc3h11d, Nxf5, Gle1, Fyttd1, Ncbp3, Sem1, Thoc2, Magoh, Xpo1, Nup107, Ddx39a,
Nup133, Thoc6

Identifier: GO:0051028
Parent terms: is a RNA transport
Child terms with annotated genes: mRNA export from nucleus (59)
